Organism: Homo sapiens
Source: Harmonizome dataset HMDB Metabolites of Enzymes
Set type: metabolite
Association: protein-metabolite associations by manual literature curation
Measurement: association by literature curation

Genes (108):
AGK, AKAP13, ARAF, ARHGAP29, ARHGAP45, ARHGEF2, ARHGEF28, AWAT1, AWAT2, BRAF, CDC42BPA, CDC42BPB, CDC42BPG, CDIPT, CDS1, CDS2, CEL, CHPT1, CIT, DAGLA, DAGLB, DEF8, DGAT1, DGAT2, DGAT2L6,
DGKA, DGKB, DGKD, DGKE, DGKG, DGKH, DGKI, DGKK, DGKQ, GAL3ST1, GMIP, KSR1, KSR2, LIPC, LIPE, LIPF, LIPG, LPL, MOGAT1, MOGAT2, MOGAT3, MYO9B, PCYT1A, PGS1, PITPNM1,
PLCB1, PLCB2, PLCB3, PLCB4, PLCD1, PLCD3, PLCD4, PLCE1, PLCG1, PLCG2, PLCH1, PLCH2, PLCZ1, PLEKHM1, PLEKHM3, PLPP1, PLPP2, PLPP3, PNLIP, PNLIPRP1, PNLIPRP2, PNLIPRP3, PNPLA2, PNPLA3, PNPLA4,
PRKCA, PRKCB, PRKCD, PRKCE, PRKCG, PRKCH, PRKCI, PRKCQ, PRKCZ, PRKD1, PRKD2, PRKD3, RAF1, RAPGEF2, RASGRP1, RASGRP2, RASGRP4, RASSF1, ROCK1, ROCK2, SGMS1, SGMS2, SLC27A1, STAC3, TNS2,
TRPC3, TRPC6, TRPC7, UNC13A, UNC13B, UNC13C, VAV2, VAV3

Gene list: DG(14:1n5/0:0/18:2n6)
Link: http://www.hmdb.ca/metabolites/HMDB56142
